Disease: ectodermal dysplasia and immunodeficiency 2
Species: Danio rerio
Database: Alliance of Genome Resources disease annotations
Description: An ectodermal dysplasia and immunodeficiency that is characterized by variable features of ectodermal dysplasia (e.g., hypo/anhidrosis, sparse hair, tooth anomalies) and various immunologic and infectious phenotypes of differing severity and that has material basis in heterozygous mutation in the NFKBIA gene on chromosome 14q13.
Identifier: DOID:0081079
Synonyms: anhidrotic ectodermal dysplasia with immunodeficiency 2; anhidrotic ectodermal dysplasia with T-cell immunodeficiency, autosomal dominant; EDAID2; hypohidrotic ectodermal dysplasia with immunodeficiency 2; NFKBIA-RELATED DISORDER
Parent terms: is a autosomal dominant disease; is a ectodermal dysplasia and immune deficiency
Evidence codes: IEA electronic annotation

Associated genes (2):
- nfkbiaa (nuclear factor of kappa light polypeptide gene enhancer in B-cells inhibitor, alpha a): implicated via orthology, IEA based on NFKBIA (Hsa)
- nfkbiab (nuclear factor of kappa light polypeptide gene enhancer in B-cells inhibitor, alpha b): implicated via orthology, IEA based on NFKBIA (Hsa)
